Structure: adult fruitless pSG-c neuron
Species: Drosophila melanogaster
Database: Alliance of Genome Resources curated wild-type expression
Description: Adult fruitless neuron with its soma in the lateral subesophageal zone and arborization mainly in the saddle (Cachero et al., 2010).
Identifier: FBbt:00110517
Synonyms: fru-pSG-c; pSG-c neuron
Parent terms: is a fruitless expressing neuron; is a gnathal ganglion neuron; is a adult CNS neuron

Genes expressed here (1):
- fru (fruitless): (adult stage, in situ reporter) PMID:20832311
